GO term: cellular response to zinc ion
Species: Mus musculus
Database: Gene Ontology annotations
Description: Any process that results in a change in state or activity of a cell (in terms of movement, secretion, enzyme production, gene expression, etc.) as a result of a zinc ion stimulus.
Identifier: GO:0071294
Synonyms: cellular response to zinc
Parent terms: is a response to zinc ion; is a cellular response to metal ion
Aspect: biological process
Evidence codes: IBA biological aspect of ancestor; IDA direct assay; IEA electronic annotation; IMP mutant phenotype; ISO sequence orthology; ISS sequence or structural similarity

Genes annotated directly (14):
- Creb1 (cAMP responsive element binding protein 1): acts upstream of or within, IDA PMID:23716681
- Gabrb3 (GABRB3, gamma-aminobutyric acid type A receptor subunit beta 3): acts upstream of or within, IDA PMID:12183328
- Glra1 (glycine receptor, alpha 1 subunit): involved in, ISS; IEA; ISO
- Glra2 (glycine receptor, alpha 2 subunit): involved in, IEA; ISO
- Gpr39 (G protein-coupled receptor 39): acts upstream of or within, IMP (occurs in fibroblast; occurs in small intestine) PMID:23133519; IMP (occurs in hippocampal neuron) PMID:26375174
- Hvcn1 (hydrogen voltage-gated channel 1): involved in, ISS; IEA; ISO
- Kcnk3 (potassium channel, subfamily K, member 3): involved in, IEA
- Mt1 (metallothionein 1): acts upstream of or within, IDA PMID:18605988 | involved in, IBA
- Mt2 (metallothionein 2): involved in, ISS; IBA
- Mt3 (metallothionein 3): involved in, IBA
- Mt4 (metallothionein 4): involved in, IBA
- Mtf1 (metal response element binding transcription factor 1): involved in, IDA PMID:24529376
- P2rx4 (purinergic receptor P2X, ligand-gated ion channel 4): involved in, ISS; ISO
- Tspo (translocator protein): involved in, IEA

Genes annotated directly: involved in, ISO (4):
Dpys Gabrg2 Glra3 Grin2a
